Organism: Candidozyma auris
Source: Gene Ontology annotations
Aspect: biological process
Evidence codes: IEA electronic annotation

Genes annotated directly: acts upstream of or within, IEA (8):
B9J08_002303 B9J08_004798 B9J08_005210 B9J08_005539 CJI97_000687 CJI97_001846 CJI97_002308 CJI97_004770

GO term: L-arginine biosynthetic process
The chemical reactions and pathways resulting in the formation of arginine, 2-amino-5-(carbamimidamido)pentanoic acid.
Identifier: GO:0006526
Synonyms: arginine anabolism; arginine biosynthesis; arginine formation; arginine synthesis
Parent terms: is a arginine metabolic process; is a glutamate family amino acid biosynthetic process
